# TES

Organism: Homo sapiens
Source: Enrichr library BioPlex 2017
Set type: proteins that physically interact with the named protein or belong to its complex
Resource: http://bioplex.hms.harvard.edu/

Genes (14):
FCGR2A, FGB, FSD1, GORASP1, KPTN, NECAP2, NFYA, RDH12, RNF135, SNN, SPRY2, TIPE2, ZSCAN32, ZYX
